deoxyadenosine catabolic process
Macaca mulatta, Gene Ontology annotations

The chemical reactions and pathways resulting in the breakdown of deoxyadenosine, 2-deoxyribosyladenine, one of the four major nucleosides of DNA.

Identifier: GO:0006157
Synonyms: deoxyadenosine breakdown; deoxyadenosine catabolism; deoxyadenosine degradation
Parent terms: is a deoxyadenosine metabolic process; is a 2'-deoxyribonucleoside catabolic process; is a purine deoxyribonucleoside catabolic process
Aspect: biological process
Evidence codes: IEA electronic annotation

Genes annotated directly (1):
- XDH (xanthine dehydrogenase): involved in, IEA
